Set: chagas disease
Species: Homo sapiens
Database: Harmonizome dataset DISEASES Text-mining Gene-Disease Association Evidence Scores
Description: A trypanosomiasis that is a tropical parasitic disease caused by the flagellate protozoan Trypanosoma cruzi, which is transmitted to humans and other mammals by an insect vector, the blood-sucking assassin bugs of the subfamily Triatominae (family Reduviidae), most commonly species belonging to the Triatoma, Rhodnius, and Panstrongylus genera. The symptoms include fever, fatigue, body aches, headache, rash, loss of appetite, diarrhea, vomiting, swelling of the eyelids and myocarditis. (Human Disease Ontology, DOID_12140)
Set type: disease
Association: gene-disease associations from automated text-mining of biomedical literature
Measurement: association by text-mining

Genes (281):
TCN2, NDUFA5, CD4, LY6E, CTSL, CYP51A1, FDPS, GALP, SGO1, IFNG, GSR, PAPOLB, FDFT1, DECR1, CCL5, DHODH, TNF, CALR, ENTPD8, SQLE, ENTPD3, CCR5, CUX2, FYTTD1, LAP3,
A2M, TPTE, HCFC2, CST4, MCM8, CTSB, CCL3, TMEM165, FN1, IL10, LMLN, TLR2, NID1, SNORA29, SYT7, TACSTD2, FCN2, PRF1, CCL2, GJA1, CTSS, BACE1, ODC1, PRAC1, ADAT1,
GZMA, AOX1, CHN2, DHFR, TIRAP, CD69, ZRANB2, LAMC1, IL2, RAB5A, FOXP3, NPPB, INPP1, EDN1, CD79A, MASP2, GAPDH, MARCHF1, SENP3, AMD1, MBL2, ENTPD1, VIP, LAMP1, POR,
PFKFB1, CAT, PNMA6A, LGALS13, NTM, CD19, FBF1, KNG1, ZNF347, ELAVL3, RAB32, HLA-B, SENP6, SOCS2, PTAFR, ADRB1, COG8, SRRM1, DGKQ, NPPC, KRT18, PGD, SRM, NTSR1, MPO,
DOHH, LGALS3, NOD1, CD1D, ATG12, SERPINA4, CTLA4, SEC23A, CCNI, TGFB1, CPB1, CARD17P, CD86, SERPINB6, RARS2, NPPA, INTU, CMIP, CD80, ADSL, ADGRL1, EEA1, DGKA, IL2RA, PDCL2,
TMPRSS11D, CPM, CHRM2, CAD, ACE, NPS, CCL4, CD5, MYL2, SLC25A27, SSNA1, STRC, STRCP1, TAT, TBX21, G6PD, MDH1, IL1B, DOCK3, IL6, MAPK1, VAMP1, CATSPER1, CHM, KLHL27,
DOCK4, NFKBIL1, ATG5, CCR1, SIRT5, SNAP91, FASLG, LGALS7, SUCLG2, IL1A, GNPDA1, CNGB1, CIRBP, NLN, CD40, GLB1, NMT1, DUS2, MUC5B, SLC18A3, BDKRB2, VCL, NT5E, TAC1, PREP,
ARL6IP5, PZP, IL4, GAST, RAG2, PTPN12, GPI, SARS1, PTPRD, CXCL9, RBBP9, FBXO2, DHRS2, CD44, HSP90AA1, CXCR3, ATF5, CLEC11A, CCR7, ADA, GPR135, TSPO, DNAJB1, PEX14, NGF,
SLC25A3, FBXO17, MYD88, GPX5, FOSL1, GPX4, ALB, CDCP1, EDNRA, NME1-NME2, PPBP, C2, TBXAS1, GPX1, ICAM1, GSTA3, STAT3, GSTA2, ATP5PO, GSTA4, PCK2, CHAT, FHIT, SLC29A3, NDUFB11,
GSTA1, TIMELESS, VRK1, LDLR, MRC1, SPAG7, MAN2B1, THOP1, DSG1, CSTB, EOMES, METTL13, SIRT2, PARG, VCAM1, SOCS5, COA8, ACP2, SCN3A, AKT1, AFM, ITGA2, CPB2, NFIC, HLA-A,
IL17C, IVD, QPCT, NFIX, MIR133B, NELFCD, ACHE, NCOA3, RPIA, TNNT2, PKD2L1, ACTC1, CA1, SLC29A2, PHF12, CD40LG, P4HTM, BTK, NME2, SGPL1, MMP2, TLR1, PLA2G1B, PTPN11, ANK2,
RNH1, FST, HMGCR, CRP, ATP2C1, CALB2
